cystine:glutamate antiporter activity (GO:0015327)
Homo sapiens, miEAA, GO Annotations indirect mature

microRNAs (99):
hsa-miR-1-5p, hsa-miR-106a-5p, hsa-miR-106b-5p, hsa-miR-122-5p, hsa-miR-1247-3p, hsa-miR-1277-5p, hsa-miR-1279, hsa-miR-128-3p, hsa-miR-1281, hsa-miR-142-3p, hsa-miR-148b-3p, hsa-miR-150-5p, hsa-miR-155-5p, hsa-miR-17-5p, hsa-miR-181a-5p, hsa-miR-186-3p, hsa-miR-190a-3p, hsa-miR-192-5p, hsa-miR-1976, hsa-miR-19a-3p, hsa-miR-19b-3p, hsa-miR-20a-5p, hsa-miR-20b-5p, hsa-miR-215-5p, hsa-miR-218-5p,
hsa-miR-223-5p, hsa-miR-25-3p, hsa-miR-26b-5p, hsa-miR-27a-3p, hsa-miR-302a-3p, hsa-miR-302b-3p, hsa-miR-302c-3p, hsa-miR-302d-3p, hsa-miR-302e, hsa-miR-30a-5p, hsa-miR-3163, hsa-miR-32-5p, hsa-miR-329-3p, hsa-miR-340-5p, hsa-miR-362-3p, hsa-miR-363-3p, hsa-miR-367-3p, hsa-miR-372-3p, hsa-miR-373-3p, hsa-miR-3913-3p, hsa-miR-3941, hsa-miR-410-3p, hsa-miR-4279, hsa-miR-4282, hsa-miR-4640-3p,
hsa-miR-4722-3p, hsa-miR-4731-5p, hsa-miR-4789-3p, hsa-miR-4789-5p, hsa-miR-489-3p, hsa-miR-498-5p, hsa-miR-500a-3p, hsa-miR-5011-5p, hsa-miR-505-5p, hsa-miR-5089-5p, hsa-miR-512-3p, hsa-miR-5193, hsa-miR-519d-3p, hsa-miR-520a-3p, hsa-miR-520b-3p, hsa-miR-520c-3p, hsa-miR-520d-3p, hsa-miR-520e-3p, hsa-miR-520g-3p, hsa-miR-520h, hsa-miR-526b-3p, hsa-miR-548az-5p, hsa-miR-548e-5p, hsa-miR-548t-5p, hsa-miR-5571-5p,
hsa-miR-5589-3p, hsa-miR-5589-5p, hsa-miR-5683, hsa-miR-574-5p, hsa-miR-587, hsa-miR-595, hsa-miR-603, hsa-miR-619-5p, hsa-miR-6504-3p, hsa-miR-6506-5p, hsa-miR-6727-3p, hsa-miR-6747-3p, hsa-miR-6778-3p, hsa-miR-6791-3p, hsa-miR-6826-5p, hsa-miR-6829-3p, hsa-miR-6835-3p, hsa-miR-6867-5p, hsa-miR-6874-5p, hsa-miR-767-5p, hsa-miR-8485, hsa-miR-92a-3p, hsa-miR-92b-3p, hsa-miR-93-5p
